Organism: Homo sapiens
Source: ChEA3, ARCHS4 co-expression library
Content: the 300 genes whose expression follows the factor's most closely across public RNA-seq samples

Co-expressed genes (300):
FAM221A TCF23 TSLIG3C CA5A ZNF556 ZNF713 ZBTB8B HCAR1 ZNF793 NPFFR1 OR7D2 TRIM73 ZNF665 ATP1A4 ZNF506 ZBTB8A PKD1L2 IZUMO2 KIF6 TLCD2 ZNF774 KIR3DX1 ZNF554 ZNF716 TMEM266
MORN3 GTF2IRD2 NMNAT1 ADGRD2 ATXN7L3 LRRC57 AP4S1 BNIP3P28 ZNF891 PPP5D1P TMEM105 PBX2 PSPN STMND1 SPIRE2 GEMIN6 IGHD1-1 IGHD1-14 IGHD1-20 IGHD1-26 IGHD1-7 IGHD1OR15-1A IGHD1OR15-1B IGHD2-21 IGHD4-11
IGHD4-17 IGHD4-23 IGHD4-4 IGHD4OR15-4A IGHD4OR15-4B IGHD5-12 IGHD5-18 IGHD5-24 IGHD5-5 IGHD5OR15-5A IGHD5OR15-5B IGHD6-13 IGHD6-19 IGHD6-25 IGHD6-6 IGHD7-27 IGHVIII-22-2 TRBD1 TRDD1 TRDD2 TRDD3 NMTRS-TGA3-1 TRIM60P10Y ELOCP4 IGHD3OR15-3A
IGHD3OR15-3B MRPS17P1 TSPY21P ELOCP13 KRTAP5-14P YWHAEP2 STPG1 MOGAT3 ZNF674 RDH13 MTND3P3 C5AR2 ZNF383 TSPY16P SLC35E3 IGHD2OR15-2A IGHD2OR15-2B PCDHGA6 FAM227A LINC02210 ZNF70 ACBD7 BCAS4 ELOCP9 CDY8P
MTFMT STOML1 P2RX5-TAX1BP3 PDCD6IPP2 MTND4P30 KCTD19 TCEANC2 MTND3P20 TSPAN10 SLC52A1 HERC2P8 MINK1 SLC26A8 ISY1-RAB43 TRIM72 HERC2P5 PLA2G4C CCNB3P1 IFT22 ZDHHC24 RPS6KA5 CATSPERG PRR19 CLNK ZNF829
F2RL3 GNB1 ZNF396 ELOCP33 ZNF8 RHBG USHBP1 CCDC142 ACTG1P9 ZNF99 ZNF850 DAND5 LRRC36 MCF2L2 PCDHA9 CHAF1B PCDHB1 SH2D3A PTGES3L MPLKIP IDO2 CHMP4B IGKV2D-36 OLA1P3 SP1
ABHD1 PGBD4 ARF3 TERB1 CATIP CYP27C1 NIM1K TMEM213 AAMDC ZNF785 SPACA6 ZNF490 TLN1 PPP1R9B MAS1 PKD2L2 NOP9 UPF1 ZNF320 RBM22P2 ACTR2 ZNF382 OLA1P2 CLN3 ELOCP10
ELOCP34 MPV17L OPA3 AP1M1 U2AF2 ZNF557 XKR9 NUGGC NFE2L1 SLC36A2 PDE4C TMEM192 AMD1P4 ZNF726 ZBTB3 METTL21A ZNF568 CNKSR3 MEIOC FAM120A HINFP TMEM68 ZIM3 RNF222 PROSER3
XPNPEP3 ZKSCAN3 PCDHA4 IGHVII-67-1 CRIPTOP1 MYH9 ASB18 BNIP3P37 MANSC1 BRK1P2 RAD23B USP9YP24 LCTL LHFPL5 ZNF26 KCNG4 DHODH PAAF1 ZNF843 CNR2 POLN FOXL2NB PLEKHD1 BCL2L14 CCDC150
ORC4 RNFT2 HAP1 RASGRP3 PDZD7 LINC00674 CEACAM22P SCLY ZNF273 LETM2 CFAP92 FAAP24 DMC1 CEP76 CARD14 TCTN2 SLC25A45 GPR82 PCDHGA8 CYP3A43 APH1A ZNF431 ZBTB7B ARHGEF11 UQCRHL
CCDC122 GALR1 HNRNPUL2 ZNF527 IHO1 RPP14 ANKS4B FRMPD1 RILPL1 ZNF385C SLC25A21 DISP2 SLC9A4 GLYR1 RPS6P20 SEPTIN9 PHYHD1 BCL2L15 UNGP1 SLC25A16 CABP4 ACIN1 SFXN2 GUSBP5 FAM153CP
GABPB2 LRRC37A5P NUCB1 GSDMA FAM168B GTF2IP7 GRK2 UBE2V1P7 SPC24 WDR73 PCBD2 NICN1 OPRD1 LRRC74B LRRN4CL FAM177A1 HRH4 CSNK1G2 HYKK OR2V1 TOGARAM2 MOGS CFAP221 MOCS3 RP1L1

Transcription factor: ZNF584 (zinc finger protein 584)
